histone H3 methyltransferase activity
Bos taurus, Gene Ontology annotations

Catalysis of the reaction: S-adenosyl-L-methionine + a histone H3 = S-adenosyl-L-homocysteine + a methylated histone H3. Histone methylation generally occurs on either an arginine or a lysine residue.

Identifier: GO:0140938
Synonyms: histone H3 methylase activity
Parent terms: is a histone methyltransferase activity
Child terms with annotated genes: histone H3K79 methyltransferase activity (1); histone H3R17 methyltransferase activity (2); histone H3K4 methyltransferase activity (17); histone H3K9 methyltransferase activity (14); histone H3K36 methyltransferase activity (12); histone H3K27 methyltransferase activity (3); histone H3R2 methyltransferase activity (2)
Aspect: molecular function
Evidence codes: IEA electronic annotation

Genes annotated directly: enables, IEA (6):
- ASH1L (ASH1 like histone lysine methyltransferase)
- DOT1L (DOT1 like histone lysine methyltransferase)
- EHMT2 (euchromatic histone lysine methyltransferase 2)
- KDM6B (lysine demethylase 6B)
- EHMT1 (euchromatic histone lysine methyltransferase 1)
- SETMAR (SET domain without mariner transposase fusion)

Further genes annotated to more specific terms (32):
- A0AAA9SSU7
- CARM1 (coactivator associated arginine methyltransferase 1)
- EZH1 (enhancer of zeste 1 polycomb repressive complex 2 subunit)
- EZH2 (enhancer of zeste 2 polycomb repressive complex 2 subunit)
- G3X834
- KMT2A (lysine methyltransferase 2A)
- KMT2B (lysine methyltransferase 2B)
- KMT2C (lysine methyltransferase 2C)
- KMT2D (lysine methyltransferase 2D)
- METTL23 (methyltransferase like 23)
- NSD1 (nuclear receptor binding SET domain protein 1)
- NSD2 (nuclear receptor binding SET domain protein 2)
- NSD3 (nuclear receptor binding SET domain protein 3)
- PRDM16 (PR/SET domain 16)
- PRDM2 (PR/SET domain 2)
- PRDM8 (PR/SET domain 8)
- PRDM9 (PR domain containing 9)
- PRMT6 (protein arginine methyltransferase 6)
- SETD1A (SET domain containing 1A, histone lysine methyltransferase)
- SETD1B (SET domain containing 1B, histone lysine methyltransferase)
- SETD2 (SET domain containing 2, histone lysine methyltransferase)
- SETD4 (SET domain containing 4)
- SETD5 (SET domain containing 5)
- SETD7 (SET domain containing 7, histone lysine methyltransferase)
- SETDB1 (SET domain bifurcated histone lysine methyltransferase 1)
- SETDB2 (SET domain bifurcated histone lysine methyltransferase 2)
- SMYD1 (SET and MYND domain containing 1)
- SMYD2 (SET and MYND domain containing 2)
- SMYD3 (SET and MYND domain containing 3)
- SMYD5 (SMYD family member 5)
- SUV39H1 (SUV39H1 histone lysine methyltransferase)
- SUV39H2 (SUV39H2 histone lysine methyltransferase)
